Organism: Danio rerio
Source: ZFIN single-gene phenotypes, by affected structure or process
Aspect: biological process

Genes whose perturbation gives this phenotype (1):
- bag3 (BAG cochaperone 3): (decreased process quality) bag3<xu083/xu083> ZDB-PUB-190908-3

Further genes annotated to more specific terms (5):
- neurl1aa (neuralized E3 ubiquitin protein ligase 1Aa)
- pkd2 (polycystic kidney disease 2)
- kcnh6a (potassium voltage-gated channel subfamily H member 6a)
- prrx1a (paired related homeobox 1a)
- cand1 (cullin associated and neddylation dissociated 1)

Phenotype: cardiac muscle cell contraction
The actin filament-based process in which cytoplasmic actin filaments slide past one another resulting in contraction of a cardiac muscle cell.
Identifier: GO:0086003
Parent terms: is a actin-mediated cell contraction; part of cardiac muscle contraction
Child terms with annotated genes: cardiac muscle cell action potential involved in contraction (5)
